# hdac5

Organism: Homo sapiens
Source: Harmonizome dataset GeneRIF Biological Term Annotations
Set type: biological term
Association: gene-biological term associations from literature-supported statements describing functions of genes
Measurement: association by literature curation

histone deacetylase 5. Histones play a critical role in transcriptional regulation, cell cycle progression, and developmental events. Histone acetylation/deacetylation alters chromosome structure and affects transcription factor access to DNA. The protein encoded by this gene belongs to the class II histone deacetylase/acuc/apha family. It possesses histone deacetylase activity and represses transcription when tethered to a promoter. It coimmunoprecipitates only with HDAC3 family member and might form multicomplex proteins. It also interacts with myocyte enhancer factor-2 (MEF2) proteins, resulting in repression of MEF2-dependent genes. This gene is thought to be associated with colon cancer. Two transcript variants encoding different isoforms have been found for this gene. [provided by RefSeq, Jul 2008] (NCBI Entrez Gene Database, 10014)

Genes (23):
- CAMK2D (calcium/calmodulin dependent protein kinase II delta)
- PRKCD (protein kinase C delta)
- FGF2 (fibroblast growth factor 2)
- PRKAB1 (protein kinase AMP-activated non-catalytic subunit beta 1)
- SLIT2 (slit guidance ligand 2)
- TWIST1 (twist family bHLH transcription factor 1)
- MEF2A (myocyte enhancer factor 2A)
- SLC2A4 (solute carrier family 2 member 4)
- SIX1 (SIX homeobox 1)
- PRKACA (protein kinase cAMP-activated catalytic subunit alpha)
- HDAC3 (histone deacetylase 3)
- GNB1 (G protein subunit beta 1)
- HIF1A (hypoxia inducible factor 1 subunit alpha)
- GAPDH (glyceraldehyde-3-phosphate dehydrogenase)
- MIR2861 (microRNA 2861)
- IFNL3 (interferon lambda 3)
- PRKD1 (protein kinase D1)
- HDAC5 (histone deacetylase 5)
- HDAC2 (histone deacetylase 2)
- HDAC4 (histone deacetylase 4)
- NOS3 (nitric oxide synthase 3)
- MYCN (MYCN proto-oncogene, bHLH transcription factor)
- KLF2 (KLF transcription factor 2)
